Organism: Homo sapiens
Source: Probes & Drugs

Targets (14):
- AURKB (aurora kinase B): inhibitor; biochemical pActivity 6.08
- CAMK2B (calcium/calmodulin dependent protein kinase II beta): inhibitor; biochemical pActivity 6.16
- EIF2AK1 (eukaryotic translation initiation factor 2 alpha kinase 1): inhibitor; biochemical pActivity 5.75
- EIF2AK3 (eukaryotic translation initiation factor 2 alpha kinase 3): biochemical pActivity 9.05
- MAP2K5 (mitogen-activated protein kinase kinase 5): inhibitor; biochemical pActivity 6.32
- MAP3K4 (mitogen-activated protein kinase kinase kinase 4): inhibitor; biochemical pActivity 5.72
- MAP4K2 (mitogen-activated protein kinase kinase kinase kinase 2): inhibitor; biochemical pActivity 5.96
- MAP4K3 (mitogen-activated protein kinase kinase kinase kinase 3): inhibitor; biochemical pActivity 5.83
- NEK2 (NIMA related kinase 2): inhibitor; biochemical pActivity 5.84
- PTK6 (protein tyrosine kinase 6): inhibitor; biochemical pActivity 6.11
- RIPK3 (receptor interacting serine/threonine kinase 3): inhibitor; biochemical pActivity 5.64
- STK3 (serine/threonine kinase 3): inhibitor; biochemical pActivity 5.67
- STK4 (serine/threonine kinase 4): inhibitor; biochemical pActivity 5.86
- YES1 (YES proto-oncogene 1, Src family tyrosine kinase): inhibitor; biochemical pActivity 6.0

Compound: GSK2608885A
